Organism: Caenorhabditis elegans
Source: Gene Ontology annotations
Aspect: cellular component
Evidence codes: IBA biological aspect of ancestor

Genes annotated directly (1):
- F35H10.5 (Centromere protein X): part of, IBA

GO term: Fanconi anaemia nuclear complex
A protein complex composed of the Fanconi anaemia (FA) proteins including A, C, E, G and F (FANCA-F). Functions in the activation of the downstream protein FANCD2 by monoubiquitylation, and is essential for protection against chromosome breakage.
Identifier: GO:0043240
Synonyms: FA complex; FA core complex; FA nuclear complex; Fanconi anaemia complex
Parent terms: is a nuclear protein-containing complex
